increased primary ovarian follicle number
Mus musculus, Mouse Genome Informatics, Mammalian Phenotype annotations of single-gene genotypes

greater than normal numbers of the ovarian follicle that is characterized by the presence of a single layer of granulosa cells

Identifier: MP:0011124
Synonyms: increased folliculus ovaricus primarius number
Parent terms: is a abnormal primary ovarian follicle number

Genes whose perturbation gives this phenotype (5):
- Inha (inhibin alpha): Inha<em1Crah>/Inha<em1Crah> PMID:35255139
- Fst (follistatin): Fst<tm1Alsc>/Fst<tm1Alsc> PMID:20032047
- Prkaa1 (protein kinase, AMP-activated, alpha 1 catalytic subunit): Prkaa1<tm1Sbj>/Prkaa1<tm1Sbj> PMID:35459945
- Eef2k (eukaryotic elongation factor-2 kinase): Eef2k<tm1Agry>/Eef2k<tm1Agry> PMID:24582807
- Grem2 (gremlin 2, DAN family BMP antagonist): Grem2<em1Stpg>/Grem2<em1Stpg> PMID:34333627
